Phenotype: Glomus jugular tumor
Species: Homo sapiens
Database: Human Phenotype Ontology gene annotations
Identifier: HP:0003001
Synonyms: Glomus jugular tumour; Glomus jugulare tumor; Glomus jugulare tumors; Glomus jugulare tumour; Glomus jugulare tumours
Parent terms: is a Paraganglioma of head and neck

Genes with this phenotype in their diseases (5):
- NF1 (neurofibromin 1): 17q11 microdeletion syndrome (ORPHA:97685, very rare)
- SDHAF2 (succinate dehydrogenase complex assembly factor 2): pheochromocytoma/paraganglioma syndrome 2 (OMIM:601650)
- SDHB (succinate dehydrogenase complex iron sulfur subunit B): pheochromocytoma/paraganglioma syndrome 4 (OMIM:115310)
- SDHC (succinate dehydrogenase complex subunit C): pheochromocytoma/paraganglioma syndrome 3 (OMIM:605373)
- SDHD (succinate dehydrogenase complex subunit D): pheochromocytoma/paraganglioma syndrome 1 (OMIM:168000)
